# GOBP_GLUTATHIONE_DERIVATIVE_BIOSYNTHETIC_PROCESS

Organism: Mus musculus
Source: MSigDB 2026.2.Mm, GO biological process

glutathione derivative biosynthetic process

Members (5):
Gstp3, Gstp2, Gstp1, Gstm1, Gsta1

Exact source: GO:1901687
